Organism: Homo sapiens
Source: Comparative Toxicogenomics Database

Marker or mechanism genes (114):
- RORC (RAR related orphan receptor C): PMID 22325453
- ZFP36 (ZFP36 zinc finger CCCH-type): PMID 12756304
- MYD88 (MYD88 innate immune signal transduction adaptor): PMID 22053092
- TP73 (tumor protein p73): PMID 28212736
- F2R (coagulation factor II thrombin receptor): PMID 20008134
- PARP1 (poly(ADP-ribose) polymerase 1): PMID 18261157
- CYP3A2: PMID 21467745
- ATP7B (ATPase copper transporting beta): PMID 22945834
- SELENOS (selenoprotein S): PMID 16227999
- IL10 (interleukin 10): PMID 11181422
- NR1H4 (nuclear receptor subfamily 1 group H member 4): PMID 29142166
- CXCL2 (C-X-C motif chemokine ligand 2): PMID 23451061
- CCL11 (C-C motif chemokine ligand 11): PMID 23707484
- NOS2 (nitric oxide synthase 2): PMID 11289658, 24465666
- MPO (myeloperoxidase): PMID 10407471, 19066340, 19326902, 23371441, 23451061
- TIMP1 (TIMP metallopeptidase inhibitor 1): PMID 17569694
- IDO1 (indoleamine 2,3-dioxygenase 1): PMID 16365156
- EDN1 (endothelin 1): PMID 23451061
- AHR (aryl hydrocarbon receptor): PMID 22273745, 25768209
- ICAM1 (intercellular adhesion molecule 1): PMID 19324842, 23371441
- TNF (tumor necrosis factor): PMID 11181422, 12843254, 14970111, 16001271, 16227999
- CSF2 (colony stimulating factor 2): PMID 23159501
- WDR1 (WD repeat domain 1): PMID 17515402
- SLC11A1 (solute carrier family 11 member 1): PMID 38762191
- NLRP3 (NLR family pyrin domain containing 3): PMID 12032915, 22325453
- EFNB1 (ephrin B1): PMID 24098442
- TRPA1 (transient receptor potential cation channel subfamily A member 1): PMID 20601631
- IL4I1 (interleukin 4 induced 1): PMID 36537648
- TSC2 (TSC complex subunit 2): PMID 26297436
- IKBKB (inhibitor of nuclear factor kappa B kinase subunit beta): PMID 29036520
- MASP2 (MBL associated serine protease 2): PMID 12904520
- TREX1 (three prime repair exonuclease 1): PMID 16845398
- CLN6 (CLN6 transmembrane ER protein): PMID 23789114
- PROCR (protein C receptor): PMID 23774263
- OVAAL (ovarian adenocarcinoma amplified long non-coding RNA): PMID 29986831
- TRPV1 (transient receptor potential cation channel subfamily V member 1): PMID 17575321, 20712533
- CRP (C-reactive protein): PMID 14970111, 16125490, 21437516
- BDKRB2 (bradykinin receptor B2): PMID 20152050
- CXCR3 (C-X-C motif chemokine receptor 3): PMID 12517959
- AGT (angiotensinogen): PMID 15944212, 16868307, 27436852, 29353218
- PTGER4 (prostaglandin E receptor 4): PMID 18287210
- EIF4EBP1 (eukaryotic translation initiation factor 4E binding protein 1): PMID 26297436
- SLC22A5 (solute carrier family 22 member 5): PMID 21641380
- NGF (nerve growth factor): PMID 10653021
- TLR9 (toll like receptor 9): PMID 19797157
- CCL4 (C-C motif chemokine ligand 4): PMID 19762220
- ABCB4 (ATP binding cassette subfamily B member 4): PMID 22022477
- CYP2B2: PMID 21467745
- VEGFA (vascular endothelial growth factor A): PMID 19324842
- MIR22 (microRNA 22): PMID 28161397
- TLR4 (toll like receptor 4): PMID 16651628, 22053092, 22178603, 22300504
- TNFSF15 (TNF superfamily member 15): PMID 20980995
- TGFB1 (transforming growth factor beta 1): PMID 19138248, 20172950
- PPARG (peroxisome proliferator activated receptor gamma): PMID 19926821, 21354099
- HMGB1 (high mobility group box 1): PMID 21617575, 22178603, 22386814, 22429818, 23146691
- TLR2 (toll like receptor 2): PMID 22178603
- CYP2B1: PMID 21467745
- SCGB1A1 (secretoglobin family 1A member 1): PMID 16052892
- TF (transferrin): PMID 20008134
- COL2A1 (collagen type II alpha 1 chain): PMID 24144632, 27028940
- CCL3 (C-C motif chemokine ligand 3): PMID 19762220
- CYP3A23-3A1: PMID 21467745
- ASIC3 (acid sensing ion channel subunit 3): PMID 11588175
- ANGPT1 (angiopoietin 1): PMID 18480750
- CD3E (CD3 epsilon subunit of T-cell receptor complex): PMID 22325453
- IL13 (interleukin 13): PMID 22867017
- MIR217 (microRNA 217): PMID 26891083
- MMP2 (matrix metallopeptidase 2): PMID 24795235
- CALCA (calcitonin related polypeptide alpha): PMID 11588175
- HMOX1 (heme oxygenase 1): PMID 12649161, 16982915, 23451061, 29086419
- IL6 (interleukin 6): PMID 11181422, 16227999, 19762220, 19803787, 20056584
- GATA3 (GATA binding protein 3): PMID 22325453
- PLAUR (plasminogen activator, urokinase receptor): PMID 22261521
- PTGS2 (prostaglandin-endoperoxide synthase 2): PMID 11094054, 11321505, 19084589
- LTB4R (leukotriene B4 receptor): PMID 10934231
- TBX21 (T-box transcription factor 21): PMID 22325453
- KYNU (kynureninase): PMID 16365156
- AKT1 (AKT serine/threonine kinase 1): PMID 24448315, 26297436
- CASP1 (caspase 1): PMID 22325453
- BDKRB1 (bradykinin receptor B1): PMID 20152050
- TFRC (transferrin receptor): PMID 16603144
- ASIC1 (acid sensing ion channel subunit 1): PMID 11588175
- PTGES (prostaglandin E synthase): PMID 25314295
- MIR34A (microRNA 34a): PMID 23834033
- GAL (galanin and GMAP prepropeptide): PMID 17999197
- IFNL3 (interferon lambda 3): PMID 28394349
- SOD1 (superoxide dismutase 1): PMID 22867017
- TRPC1 (transient receptor potential cation channel subfamily C member 1): PMID 25736131
- AGER (advanced glycosylation end-product specific receptor): PMID 22178603, 33075463
- SULT2B1 (sulfotransferase family 2B member 1): PMID 27052460
- MIF (macrophage migration inhibitory factor): PMID 20127836
- CCL2 (C-C motif chemokine ligand 2): PMID 14570645, 19762220, 20816778
- MMP9 (matrix metallopeptidase 9): PMID 24429678, 24795235
- REN2: PMID 12586211
- TNFAIP3 (TNF alpha induced protein 3): PMID 24453940
- STAT3 (signal transducer and activator of transcription 3): PMID 20943775, 21937456, 24448315
- CXCL8 (C-X-C motif chemokine ligand 8): PMID 20578705, 24795235
- MBP (myelin basic protein): PMID 15159442
- IFNG (interferon gamma): PMID 21937650, 22617429, 23164921
- F2RL1 (F2R like trypsin receptor 1): PMID 12682265, 24795235
- IL1B (interleukin 1 beta): PMID 11181422, 16227999, 21437948, 21467745, 22001142
- ASIC2 (acid sensing ion channel subunit 2): PMID 11588175
- IL17A (interleukin 17A): PMID 22617429
- PLAA (phospholipase A2 activating protein): PMID 11094054
- TAC1 (tachykinin precursor 1): PMID 14499429, 21294877, 30116771, 8880065
- IL17RA (interleukin 17 receptor A): PMID 29724254
- ACE2 (angiotensin converting enzyme 2): PMID 19453650
- MIR21 (microRNA 21): PMID 29355689
- LCN2 (lipocalin 2): PMID 20118187
- MVK (mevalonate kinase): PMID 24073415
- IRF7 (interferon regulatory factor 7): PMID 20513754
- EGR1 (early growth response 1): PMID 22094456
- IL1A (interleukin 1 alpha): PMID 21467745, 22163019
- LEP (leptin): PMID 14599722, 27712037

Therapeutic target genes (35):
- ADIPOQ (adiponectin, C1Q and collagen domain containing): PMID 12860835
- APOA1 (apolipoprotein A1): PMID 20972769
- BDNF (brain derived neurotrophic factor): PMID 21087489
- CCK (cholecystokinin): PMID 14599722
- CHRNA4 (cholinergic receptor nicotinic alpha 4 subunit): PMID 20943775
- CHRNB2 (cholinergic receptor nicotinic beta 2 subunit): PMID 20943775
- CRHR2 (corticotropin releasing hormone receptor 2): PMID 16855006
- DUSP10 (dual specificity phosphatase 10): PMID 17151092
- EPO (erythropoietin): PMID 21497595
- FGF2 (fibroblast growth factor 2): PMID 21087489
- FNDC5 (fibronectin type III domain containing 5): PMID 32165127
- GALNS (galactosamine (N-acetyl)-6-sulfatase): PMID 7849337
- IFNG (interferon gamma): PMID 21937650, 22617429, 23164921
- IL1RN (interleukin 1 receptor antagonist): PMID 25665855
- IL33R (interleukin 33 receptor): PMID 40097042
- JAK2 (Janus kinase 2): PMID 20943775
- LEP (leptin): PMID 14599722, 27712037
- LTF (lactotransferrin): PMID 16141546
- MIR30C1 (microRNA 30c-1): PMID 34217758
- NPPB (natriuretic peptide B): PMID 19803787
- OXT (oxytocin/neurophysin I prepropeptide): PMID 18940936
- PPARA (peroxisome proliferator activated receptor alpha): PMID 21300114
- PPARG (peroxisome proliferator activated receptor gamma): PMID 19926821, 21354099
- PTPN1 (protein tyrosine phosphatase non-receptor type 1): PMID 28899902
- SERPINA3K: PMID 19324842
- SH2B3 (SH2B adaptor protein 3): PMID 21496118
- STAT3 (signal transducer and activator of transcription 3): PMID 20943775, 21937456, 24448315
- STS (steroid sulfatase): PMID 24497646
- TES (testin LIM domain protein): PMID 39237074
- TGFA (transforming growth factor alpha): PMID 11919079
- TGFB1 (transforming growth factor beta 1): PMID 19138248, 20172950
- TNFRSF11B (TNF receptor superfamily member 11b): PMID 23333834
- TSLP (thymic stromal lymphopoietin): PMID 28329851
- UCN (urocortin): PMID 10213916
- UCN3 (urocortin 3): PMID 16855006

Disease: Inflammation
Identifier: MESH:D007249
